# natriuretic peptide receptor activity

Organism: Danio rerio
Source: Gene Ontology annotations
Aspect: molecular function
Evidence codes: IBA biological aspect of ancestor

Combining with a natriuretic peptide and transmitting the signal to initiate a change in cell activity.

Genes annotated directly (2):
- npr3 (natriuretic peptide receptor 3): enables, IBA
- npr2 (natriuretic peptide receptor 2): enables, IBA

Identifier: GO:0016941
Parent terms: is a peptide receptor activity
